Organism: Homo sapiens
Source: Harmonizome dataset GO Cellular Component Annotations 2023
Set type: cellular component
Association: gene-cellular component associations from curated gene annotations
Measurement: association by literature curation

Genes (2):
SSRP1 SUPT16H

Set: FACT complex
An abundant nuclear complex, which was originally identified in mammalian systems as a factor required for transcription elongation on chromatin templates. The FACT complex has been shown to destablilize the interaction between the H2A/H2B dimer and the H3/H4 tetramer of the nucleosome, thus reorganizing the structure of the nucleosome. In this way, the FACT complex may play a role in DNA replication and other processes that traverse the chromatin, as well as in transcription elongation. FACT is composed of two proteins that are evolutionarily conserved in all eukaryotes and homologous to mammalian Spt16 and SSRP1. In metazoans, the SSRP1 homolog contains an HMG domain; however in fungi and protists, it does not. For example, in S. cerevisiae the Pob3 protein is homologous to SSRP1, but lacks the HMG chromatin binding domain. Instead, the yFACT complex of Spt16p and Pob3p, binds to nucleosomes where multiple copies of the HMG-domain containing protein Nhp6p have already bound, but Nhp6p does not form a stable complex with the Spt16p/Pob3p heterodimer. (Gene Ontology, GO_0035101)
Link: http://amigo.geneontology.org/amigo/term/GO:0035101
